Relations of Homo sapiens OS9 in MSigDB transcription factor motif sets, through Pathway Commons

OS9 has its expression controlled by ESR1; SP1.